microRNA set: CA2
Species: Homo sapiens
Database: miEAA, NPInter mature

microRNAs (165):
hsa-miR-101-3p, hsa-miR-103a-2-5p, hsa-miR-107, hsa-miR-1182, hsa-miR-1231, hsa-miR-1244, hsa-miR-1246, hsa-miR-1257, hsa-miR-126-3p, hsa-miR-1261, hsa-miR-1264, hsa-miR-1279, hsa-miR-1297, hsa-miR-130a-3p, hsa-miR-138-1-3p, hsa-miR-138-2-3p, hsa-miR-142-3p, hsa-miR-143-3p, hsa-miR-144-3p, hsa-miR-146a-3p, hsa-miR-148a-3p, hsa-miR-148b-3p, hsa-miR-153-3p, hsa-miR-154-3p, hsa-miR-15a-3p,
hsa-miR-15b-3p, hsa-miR-16-1-3p, hsa-miR-16-2-3p, hsa-miR-190a-5p, hsa-miR-190b-5p, hsa-miR-195-3p, hsa-miR-200b-3p, hsa-miR-200c-3p, hsa-miR-202-3p, hsa-miR-203a-3p, hsa-miR-205-3p, hsa-miR-2054, hsa-miR-2113, hsa-miR-2116-3p, hsa-miR-216b-5p, hsa-miR-218-1-3p, hsa-miR-219a-1-3p, hsa-miR-224-3p, hsa-miR-23a-3p, hsa-miR-23b-3p, hsa-miR-23c, hsa-miR-26a-1-3p, hsa-miR-26a-2-3p, hsa-miR-26b-3p, hsa-miR-299-3p,
hsa-miR-29a-3p, hsa-miR-29b-1-5p, hsa-miR-29b-2-5p, hsa-miR-29c-3p, hsa-miR-300, hsa-miR-302b-3p, hsa-miR-302c-3p, hsa-miR-302d-3p, hsa-miR-31-3p, hsa-miR-3143, hsa-miR-3144-3p, hsa-miR-3145-3p, hsa-miR-3149, hsa-miR-3152-3p, hsa-miR-3156-5p, hsa-miR-3163, hsa-miR-3166, hsa-miR-3171, hsa-miR-323a-3p, hsa-miR-330-3p, hsa-miR-335-3p, hsa-miR-337-3p, hsa-miR-338-3p, hsa-miR-33a-3p, hsa-miR-340-3p,
hsa-miR-369-3p, hsa-miR-374a-3p, hsa-miR-374b-3p, hsa-miR-376a-3p, hsa-miR-376b-3p, hsa-miR-376c-3p, hsa-miR-380-3p, hsa-miR-381-3p, hsa-miR-382-3p, hsa-miR-384, hsa-miR-410-3p, hsa-miR-412-3p, hsa-miR-421, hsa-miR-424-3p, hsa-miR-4261, hsa-miR-4272, hsa-miR-4275, hsa-miR-4288, hsa-miR-429, hsa-miR-4305, hsa-miR-4307, hsa-miR-4310, hsa-miR-4325, hsa-miR-4328, hsa-miR-433-3p,
hsa-miR-449b-3p, hsa-miR-452-3p, hsa-miR-488-3p, hsa-miR-489-3p, hsa-miR-497-3p, hsa-miR-499a-3p, hsa-miR-503-5p, hsa-miR-505-3p, hsa-miR-507, hsa-miR-513b-5p, hsa-miR-526b-3p, hsa-miR-532-3p, hsa-miR-543, hsa-miR-548a-5p, hsa-miR-548b-3p, hsa-miR-548c-3p, hsa-miR-548d-3p, hsa-miR-548h-5p, hsa-miR-548i, hsa-miR-548j-5p, hsa-miR-548k, hsa-miR-548n, hsa-miR-548t-5p, hsa-miR-548w, hsa-miR-548x-3p,
hsa-miR-549a-3p, hsa-miR-551b-3p, hsa-miR-557, hsa-miR-559, hsa-miR-561-3p, hsa-miR-563, hsa-miR-570-3p, hsa-miR-576-3p, hsa-miR-577, hsa-miR-579-3p, hsa-miR-581, hsa-miR-582-3p, hsa-miR-584-5p, hsa-miR-590-3p, hsa-miR-592, hsa-miR-593-3p, hsa-miR-598-3p, hsa-miR-599, hsa-miR-600, hsa-miR-601, hsa-miR-605-5p, hsa-miR-606, hsa-miR-607, hsa-miR-616-3p, hsa-miR-618,
hsa-miR-629-3p, hsa-miR-632, hsa-miR-633, hsa-miR-646, hsa-miR-651-5p, hsa-miR-654-3p, hsa-miR-655-3p, hsa-miR-664a-3p, hsa-miR-708-3p, hsa-miR-875-3p, hsa-miR-885-3p, hsa-miR-889-3p, hsa-miR-892a, hsa-miR-944, hsa-miR-96-3p
